GO term: methylglyoxal metabolic process
Species: Rattus norvegicus
Database: Gene Ontology annotations
Description: The chemical reactions and pathways involving methylglyoxal, CH3-CO-CHO, the aldehyde of pyruvic acid.
Identifier: GO:0009438
Synonyms: methylglyoxal metabolism
Parent terms: is a aldehyde metabolic process; is a ketone metabolic process
Child terms with annotated genes: methylglyoxal biosynthetic process (2); methylglyoxal catabolic process (6)
Aspect: biological process
Evidence codes: IDA direct assay; IEA electronic annotation; ISO sequence orthology; ISS sequence or structural similarity

Genes annotated directly (2):
- Glo1 (glyoxalase 1): involved in, IDA PMID:10712823; IDA PMID:8719777; IDA PMID:8903102; IEA
- Park7 (Parkinsonism associated deglycase): involved in, ISO

Shown not to apply (1):
- Park7 : involved in, ISS; ISO

Further genes annotated to more specific terms (7):
Aldoa ENSRNOG00000069013 Gatd1 Hagh Haghl Pnkd Tpi1
